PMC6547541-13059 2019 1713 MOESM2 ESM.xlsx-PageRank DN-Unnamed 68
Homo sapiens, Enrichr library Rummagene signatures

Study: PMC6547541
Set type: gene sets mined from supplementary tables of open-access papers
Resource: https://rummagene.com/

Labelled down (54):
BUD23, HSBP1, IRF5, IRF6, LGR4, MAF1, NFKB2, NME1-NME2, NME2, NME2P1, NPNT, ONECUT1, PAWR, PBX1, PDPK1, PDPK2P, PIM1, PIWIL2, PKIG, PLA2G1B, PRKD2, PROX1, PSMB10, PTK2B, RBM14,
RBM14-RBM4, RBPJ, REL, RGS2, RHOG, RPL39, SALL2, SAMHD1, SAV1, SCRT1, SCRT2, SFPQ, SIRT6, SMAD6, SORBS3, SRCAP, SRPK1, STAT1, STK16, TCF19, TFE3, THRAP3, TICAM1, TRIM24, VTN,
YAP1, ZBTB16, ZBTB22, ZFHX3
